Apomorphine hydrochloride BOSS
Homo sapiens, Enrichr library DSigDB

Set type: genes related to a drug: targets, kinase assay hits, perturbation signatures and literature links
Resource: http://tanlab.ucdenver.edu/DSigDB/DSigDBv1.0/

Genes (20):
ACIN1, BDNF-AS, CNR1, DDR2, EHMT2, GCH1, GGH, GPX1, HPGD, HTR4, MAOB, MAPT, MPHOSPH8, PDE5A, POLI, PRL, PTGER2, SLC6A3, SLC7A1, TACR2
